# FMF-03-145-1

Organism: Homo sapiens
Source: Probes & Drugs

Targets (6):
- AURKA (aurora kinase A): inhibitor; biochemical pActivity 7.28; cellular pActivity 7.42
- AURKB (aurora kinase B): inhibitor; biochemical pActivity 7.39; cellular pActivity 7.13
- AURKC (aurora kinase C): inhibitor; biochemical pActivity 7.28; cellular pActivity 7.96
- BRD4 (bromodomain containing 4): biochemical pActivity 4.47
- LRRK2 (leucine rich repeat kinase 2): biochemical pActivity 6.15
- PLK4 (polo like kinase 4): biochemical pActivity 7.09
